Cell type: Inflammatory cells, Liver
Species: Mus musculus
Database: singleCellBase
Papers: Long-Term Correction of Diabetes in Mouse by In Vivo Reprogramming of Pancreatic Ducts
Tissue: Liver

Markers, PMID 29550076 (1):
- Spp1 (secreted phosphoprotein 1)
